# I4 neuron

Organism: Caenorhabditis elegans
Source: WormBase anatomy annotations

Neuron class of one pharyngeal interneuron.

Genes expressed here (33):
- ceh-20 (Homeobox protein ceh-20): WBPaper00025016; WBPaper00060123
- ceh-34 (Homeobox protein ceh-34): WBPaper00037049; WBPaper00060123 | enriched, WBPaper00061651; WBPaper00065841
- che-3 (Cytoplasmic dynein 2 heavy chain 1): WBPaper00004136
- cysl-1 (Cysteine synthase 1): WBPaper00040881
- eat-20 (Abnormal pharyngeal pumping eat-20): WBPaper00003907
- eat-4 (Major facilitator superfamily (MFS) profile domain-containing protein;putative vesicular glutamate transporter eat-4): partial, WBPaper00050855
- exc-7 (RRM domain-containing protein): WBPaper00058767
- flp-5 (GAKFIRF-amide): WBPaper00003889; WBPaper00024197; WBPaper00050713 | enriched, WBPaper00061651; WBPaper00065841
- gpla-1 (Bursicon): WBPaper00062670 | enriched, WBPaper00065841
- gur-3 (Gustatory receptor family protein 3): WBPaper00046411 | enriched, WBPaper00061651; WBPaper00065841
- hlh-1 (Myoblast determination protein 1 homolog): WBPaper00050855
- hlh-2 (Helix-loop-helix protein hlh-2): WBPaper00050855
- hlh-3 (Helix-loop-helix protein 3): WBPaper00050855
- lim-7 (LIM/homeobox protein lim-7): WBPaper00060123 | enriched, WBPaper00065841
- lin-41 (Protein lin-41): WBPaper00061922
- mir-234 (ncRNA): WBPaper00056892
- nlp-13 (Neuropeptide-Like Protein): WBPaper00004975 | enriched, WBPaper00061651; WBPaper00065841
- nlp-3 (Neuropeptide-Like Protein): WBPaper00004975
- pezo-1 (Piezo-type mechanosensitive ion channel component 1): WBPaper00062438
- pha-2 (Homeobox protein HEX homolog pha-2): WBPaper00024328; WBPaper00060123 | enriched, WBPaper00061651; WBPaper00065841
- pnc-1 (nicotinamidase): WBPaper00045161
- prdx-2 (Peroxiredoxin prdx-2): WBPaper00006517; WBPaper00046411
- ric-19 (Resistance to inhibitors of cholinesterase protein 19): WBPaper00004371
- rig-3 (Neuronal immunoglobulin domain-containing protein rig-3): WBPaper00033047 | enriched, WBPaper00061651; WBPaper00065841
- rig-6 (Contactin rig-6): WBPaper00041705 | enriched, WBPaper00061651; WBPaper00065841
- ser-7 (G-protein coupled receptors family 1 profile domain-containing protein): WBPaper00026843 | enriched, WBPaper00065841
- sng-1 (Synaptogyrin homolog 1): WBPaper00039786
- spp-12 (Saposin B-type domain-containing protein): WBPaper00062670
- srab-4 (Serpentine Receptor, class AB (Class A-like)): WBPaper00024667 | enriched, WBPaper00065841
- srsx-30 (G-protein coupled receptors family 1 profile domain-containing protein): WBPaper00053510
- unc-129 (BMP-like protein unc-129): WBPaper00003139 | enriched, WBPaper00065841
- unc-47 (Vesicular GABA transporter): WBPaper00050266
- unc-7 (Innexin;Innexin unc-7): WBPaper00047129 | enriched, WBPaper00061651

Genes expressed here: WBPaper00060123 (15):
ceh-48, ceh-44, ceh-58, ceh-21, ceh-38, unc-62, ceh-41, zag-1, ceh-74, ceh-39, ceh-88, ceh-89, ceh-100, ceh-82, ceh-30

Genes expressed here: enriched, WBPaper00061651 (163):
rpl-18A rplp-2.1 rpl-21 rpl-10a pbs-7 rps-14 trh-1 rpl-36A nlp-79 rps-3 F59B10.3 rpl-24 nssp-84 ubq-2 T28D9.1 ftt-2 C02B10.3 gst-11 rpl-37.1 hsp-1 hmg-1.1 C30E1.9 rrn-2.1 ucr-2.1 his-72
rpl-9 rpl-11.1 rpn-11 cla-1 rpl-36 tba-2 ZK1320.13 cah-3 T24B8.3 rps-18 lmp-1 nosr-1 ZK380.6 gst-5 rps-5 F18E9.1 Y40A1A.6 rps-20 rpl-4 MTCE.7 nssp-70 rpl-7 rpl-18 rps-17 H40L08.1
rbm-3.2 comt-3 tts-2 act-2 C05G5.7 rpsa-1 smo-1 Y72A10A.1 ubql-1 par-5 snr-6 rpl-27A rpl-38 rpl-37A rps-24 baf-1 rps-28 cyn-7 rpl-35 rps-13 ZK380.t2 rps-9 rpl-10L nlp-68 rplp-2.2
rpl-6 rack-1 enu-3.1 R02F2.1 rps-27A rps-4 rgs-2 F23A7.8 rps-3A K08B5.2 gst-24 C50F4.6 pas-2 ndfl-4 unc-33 F49E2.5 icd-1 lep-5 rps-21 F54F7.6 rps-27 rpl-11.2 his-35 rpl-32 ran-1
hsp-90 unc-54 rgs-4 rpl-34 ND4 rpl-3 rpl-13A C05A9.2 F15D4.5 rpl-31 tppp-1 tba-1 C17H12.10 F59C12.4 rps-10 eat-6 twf-2 C15H9.9 rps-23 rpl-13 unc-1 rpl-23 rps-19 rpl-15 glb-18
rpl-5 C24A3.2 unc-115 plp-1 rps-25 rps-11 T02E9.5 flp-13 vamp-8 F54E4.3 F23A7.4 rpl-8 C08G9.1 snr-7 F42C5.9 rps-15 rps-7 rpl-28 daf-41 rps-15A F07G6.11 fau-1 flwr-1 W05H9.3 F56F10.2
glh-1 rps-29 skr-1 tbb-2 ND6 rps-26 rplp-0 rpl-26 eef-1A.2 gpc-2 rpl-35A rpl-14 sucl-1

Genes expressed here: enriched, WBPaper00061651; WBPaper00065841 (33):
C44H4.8 nssp-41 F46C5.4 dma-1 eya-1 col-76 F28E10.1 flp-16 F56C4.1 F14B6.2 shw-1 Y75B8A.44 CD4.1 C54E4.4 degt-1 mig-10 T25F10.4 kin-36 C08G5.7 nssp-91 F29B9.5 W05G11.8 uig-1 R01E6.7 F28C6.5
H03E18.2 htrl-1 lips-5 ast-1 T22F7.4 F55D12.5 cab-1 Y53G8AL.4

Genes expressed here: enriched, WBPaper00065841 (155):
acc-4, acr-15, acr-17, ador-1, arrd-5, btbd-10, bus-1, C06G3.3, C14A11.5, C29H12.6, C30G12.1, C34B4.3, C46C11.3, C47E8.3, C54E4.1, cah-5, cal-4, calm-1, cbn-1, cca-1, cdh-9, cfz-2, cpna-4, crim-1, cwn-2,
D1014.13, D1081.4, D2096.6, dhrr-1, dig-1, dmsr-6, dop-4, E02A10.3, egl-2, exc-5, F08F3.1, F13D2.1, F16B3.3, F26F12.8, F32B4.5, F32D1.3, F35C8.9, F43B10.1, F46C5.2, F46C5.7, F47B10.8, F49E10.4, F53G12.8, F54C9.7, F59B10.4,
F59B10.5, fox-1, frpr-15, frpr-18, gar-1, glam-4, glb-19, glb-23, glb-27, glb-9, glc-4, gmeb-2, gopc-1, gpa-9, gsr-1, gst-36, H10D18.5, H10D18.6, hecw-1, hlb-1, igcm-2, igcm-4, iglr-1, ins-10, jkk-1,
K11E4.6, kcnl-4, klu-1, klu-2, lbp-8, lev-10, lgc-14, lgc-19, lin-18, ltd-1, lurp-1, mec-5, mgl-1, mig-39, mtcl-1, nca-2, ncs-7, nep-26, nhr-183, nhr-26, nhr-275, nhr-35, npax-1, npr-12, npr-13,
npr-20, npr-24, npr-25, npr-27, npr-6, nrx-1, nssp-35, nssp-62, nssp-73, nxnr-1, oig-4, osm-12, pes-7, pkal-1, prdx-6, prk-2, ptrg-1, R05D7.3, R08C7.12, R12C12.10, R13H4.7, rgs-6, set-11, sfrp-1, smoc-1,
sol-2, sra-11, srg-69, srsx-19, srsx-20, srv-2, srv-7, srx-45, ssr-2, ssu-2, syd-9, T10E9.5, T18D3.6, tag-180, tmc-1, tyra-2, tyra-3, W03F9.4, W05B10.6, Y102E9.6, Y105C5B.17, Y45F10D.2, Y46E12BL.8, Y47G6A.13, Y49G5B.1,
Y57G11C.41, ZC581.9, ZK1067.4, ZK131.11, ZK757.1

Identifier: WBbt:0004741
Parent terms: is a pharyngeal interneuron; part of terminal bulb
